# non-membrane spanning protein tyrosine kinase activity

Organism: Dictyostelium discoideum
Source: Gene Ontology annotations
Aspect: molecular function
Evidence codes: IEA electronic annotation

Catalysis of the reaction: ATP + protein L-tyrosine = ADP + protein L-tyrosine phosphate by a non-membrane spanning protein.

Genes annotated directly: enables, IEA (5):
DDB_G0283397 DDB_G0290471 splA splB DDB_G0284881

Identifier: GO:0004715
Parent terms: is a protein tyrosine kinase activity
